Regulator (lncRNA or gene): DDN-AS1 (DDN and PRKAG1 antisense RNA 1)
Species: Homo sapiens
Database: LncTarD

Positively regulated targets (1):
- TCF3 (transcription factor 3): Cervical cancer, ceRNA(miR-15a;miR-16), cell proliferation(+);cell invasion(+);cell migration(+); PMID 30582201
